Organism: Saccharomyces cerevisiae S288C
Source: Saccharomyces Genome Database phenotype annotations

Genes whose perturbation gives this phenotype (2):
- PFK2 (6-phosphofructokinase subunit beta): null, classical genetics, pH 7.5 PMID:24860096
- PFK1 (6-phosphofructokinase subunit alpha): null, classical genetics, pH 7.5 PMID:24860096

Phenotype: respiratory growth: decreased (calcium dichloride | ethanol)
Parent terms: is a respiratory growth: decreased
